# Overgrowth-macrocephaly-facial dysmorphism syndrome ORPHA:137634

Organism: Homo sapiens
Source: Enrichr library Orphanet Augmented 2021
Set type: genes associated with a disease
Resource: http://www.orphadata.org/

Genes (101):
ADAP2, ADGRE5, ALDH3B1, ALPK1, ANXA11, ARHGAP27, ARPC1B, B2M, BST1, C5AR1, CAPG, CARD16, CARD6, CASP1, CASP4, CASP8, CD300C, CD68, CGAS, CIMAP1B, CLEC7A, CRYBG1, CSF2RB, CTBS, CTSS,
CYB561A3, CYTH4, DENND2D, DPRXP4, DTX3L, FGD2, FXYD5, HPS1, IFI30, IFI35, IL10RB, IL15RA, IL17RA, IL4R, IL6R, IRAK4, IRF1, IRF5, LILRB2, LYN, MILR1, MLKL, MR1, MYO1F, NAAA,
NCF1, NCF1B, NCF1C, NCF2, NCF4, NLRC5, NMI, OAS1, OSTF1, PARP12, PHF11, POLD4, PRKCD, PSMB9, PTAFR, PTGER4, PYCARD, RHBDF2, RHOG, RIPK3, RNASEL, RNF135, S100A11, S100A4, S100A9,
SIRPB2, SLC66A3, SLC8B1, SP100, SP110, SQOR, STAT6, STK10, STX11, TAP1, TAPBPL, TCIRG1, TLR6, TMBIM4, TMCO4, TMEM154, TNFAIP2, TNFSF13, TRADD, TRIM21, TRIM34, TRIM38, TSPO, TYMP, UNC93B1,
VDR
